GO term: methylglutaconyl-CoA hydratase activity
Species: Caenorhabditis elegans
Database: Gene Ontology annotations
Description: Catalysis of the reaction: (S)-3-hydroxy-3-methylglutaryl-CoA = trans-3-methylglutaconyl-CoA + H2O.
Identifier: GO:0004490
Parent terms: is a hydro-lyase activity
Aspect: molecular function
Evidence codes: IBA biological aspect of ancestor

Genes annotated directly (1):
- ech-5 (Enoyl-CoA hydratase, mitochondrial): enables, IBA
